GO term: NAD+ diphosphatase activity
Species: Gallus gallus
Database: Gene Ontology annotations
Description: Catalysis of the reaction: NAD+ + H2O = AMP + NMN.
Identifier: GO:0000210
Synonyms: NAD(+) pyrophosphatase activity; NAD+ phosphohydrolase activity; NAD+ pyrophosphatase activity
Parent terms: is a dinucleotide phosphatase activity
Aspect: molecular function
Evidence codes: IEA electronic annotation

Genes annotated directly (2):
- NUDT12 (nudix hydrolase 12): enables, IEA
- SELENOO (selenoprotein O): enables, IEA
